Disease: cerebellar ataxia type 41
Species: Mus musculus
Database: Alliance of Genome Resources disease annotations
Description: An autosomal dominant cerebellar ataxia that has material basis in heterozygous mutation in the TRPC3 gene on chromosome 4q27.
Identifier: DOID:0111744
Synonyms: SCA41; spinocerebellar ataxia 41; SPINOCEREBELLAR ATAXIA TYPE 41; TRPC3-RELATED CONDITION
Parent terms: is a autosomal dominant cerebellar ataxia
Evidence codes: IEA electronic annotation

Associated genes (1):
- Trpc3 (transient receptor potential cation channel, subfamily C, member 3): implicated via orthology, IEA based on TRPC3 (Hsa)
